# apoptotic nuclear changes

Organism: Macaca mulatta
Source: Gene Ontology annotations
Aspect: biological process
Evidence codes: IEA electronic annotation

Alterations undergone by nuclei at the molecular and morphological level as part of the execution phase of apoptosis.

Genes annotated directly: involved in, IEA (4):
CDK5RAP3, ACVR1C, BLCAP, DEDD2

Further genes annotated to more specific terms (12):
DFFA, DFFB, DICER1, DNASE1L3, DNASE2, DNASE2B, ERN2, EXOG, FOXL2, GPER1, TOP2A, VPS54

Identifier: GO:0030262
Parent terms: is a cellular component disassembly involved in execution phase of apoptosis
Child terms with annotated genes: apoptotic DNA fragmentation (9); apoptotic chromosome condensation (4); nuclear fragmentation involved in apoptotic nuclear change (1)
